Organism: Mus musculus
Source: Gene Ontology annotations
Aspect: biological process
Evidence codes: IEA electronic annotation; IMP mutant phenotype; ISO sequence orthology

Genes annotated directly (3):
- Vps33b (vacuolar protein sorting 33B): involved in, IMP PMID:25947942; IEA; ISO
- Nbeal2 (neurobeachin-like 2): acts upstream of or within, IMP PMID:23861251; IMP PMID:23863626; IMP PMID:25258341
- Zfp385a (zinc finger protein 385A): acts upstream of or within, IMP (occurs in megakaryocyte) PMID:11927637

GO term: platelet alpha granule organization
A process that is carried out at the cellular level which results in the assembly, arrangement of constituent parts, or disassembly of a platelet alpha granule. A platelet alpha granule is a secretory organelle found in blood platelets.
Identifier: GO:0070889
Synonyms: platelet alpha granule organisation; platelet alpha-granule organization
Parent terms: is a secretory granule organization
